'de novo' IMP biosynthetic process (GO:0006189)
Mus musculus, miEAA, GO Annotations indirect mature

microRNAs (28):
mmu-miR-1195, mmu-miR-1199-5p, mmu-miR-149-5p, mmu-miR-1896, mmu-miR-1943-5p, mmu-miR-1946a, mmu-miR-1952, mmu-miR-298-5p, mmu-miR-3064-5p, mmu-miR-3085-3p, mmu-miR-3089-5p, mmu-miR-3110-5p, mmu-miR-329-3p, mmu-miR-345-5p, mmu-miR-362-3p, mmu-miR-362-5p, mmu-miR-363-5p, mmu-miR-466f-3p, mmu-miR-466i-3p, mmu-miR-467f, mmu-miR-511-5p, mmu-miR-5125, mmu-miR-532-5p, mmu-miR-546, mmu-miR-653-5p,
mmu-miR-665-3p, mmu-miR-709, mmu-miR-876-5p
